# 2-(3-amino-3-carboxypropyl)histidine synthase activity

Organism: Rattus norvegicus
Source: Gene Ontology annotations
Aspect: molecular function
Evidence codes: IEA electronic annotation; ISO sequence orthology; ISS sequence or structural similarity

Catalysis of the reaction S-adenosyl-L-methionine + L-histidine-[translation elongation factor 2] = S-methyl-5-thioadenosine + 2-[(3S)-3-amino-3-carboxypropyl]-L-histidine-[translation elongation factor 2].

Genes annotated directly (3):
- Atp6v0b (ATPase H+ transporting V0 subunit B): enables, IEA
- Dph1 (diphthamide biosynthesis 1): contributes to, IEA; ISO | enables, IEA; ISO
- Dph2 (diphthamide biosynthesis 2): contributes to, ISS; ISO | enables, IEA; ISO

Identifier: GO:0090560
Parent terms: is a transferase activity, transferring alkyl or aryl (other than methyl) groups
